# adenine binding

Organism: Homo sapiens
Source: Gene Ontology annotations
Aspect: molecular function
Evidence codes: IBA biological aspect of ancestor; IEA electronic annotation

Binding to adenine, a purine base.

Genes annotated directly (1):
- APRT (adenine phosphoribosyltransferase): enables, IBA; IEA

Identifier: GO:0002055
Synonyms: 6-aminopurine binding
Parent terms: is a purine nucleobase binding
